Transcription factor: NEUROG3 (neurogenin 3)
Species: Homo sapiens
Database: ChEA3 tissue library, retina
Content: genes co-expressed with the factor in samples of this tissue

Co-expressed genes (300):
ASCL2, RP5-1051D14.2, DNAJA1P5, CHAT, JKAMPP1, RP5-1155K23.4, RP11-780M14.1, RP11-95P9.1, SNRPEP8, RP11-93L14.1, RPS8P6, CTB-179I1.2, AC000374.1, SPINK7, RP11-408A13.2, GJE1, CTB-179I1.1, RP11-82O2.2, PGBD4P3, RP11-131K17.1, RP11-441M10.1, AC000111.5, RP11-195B21.3, AC091069.1, PPP3R2,
AC000362.1, RP5-837I24.5, PRRT4, RP1-28C20.1, SNX18P4, RP11-87N24.1, RP11-98H4.4, NRBF2P4, RP3-465N24.5, RP11-70K10.2, RP11-648L3.1, RP11-712B9.6, EQTN, YBX1P3, PROKR1, RPL7L1P8, SCAND3P1, RP11-485C11.1, KCTD10P1, RP11-373N22.4, RP11-317F20.2, RP11-1081K18.1, SAMM50P1, RP11-98H4.1, SNX18P8,
PHB1P13, RP11-621K7.1, RP11-768G7.1, IFNK, RP11-399F4.1, RP3-406A7.5, ELOBP3, RPL12P30, RP11-759A9.2, ANKRD26P4, RP11-10G15.4, RP11-111F5.6, RP11-598O12.1, CTD-2119L1.1, RPS3AP42, RP1-134O19.3, RP11-561G1.3, ST13P20, RP11-616L12.4, STON1-GTF2A1L, MBL2, AC145141.1, RP11-497H16.5, MRPS21P3, RP11-218C23.1,
CR848007.2, PCNAP1, HMGB1P41, RP11-57B24.1, CTD-2195M15.1, RP11-183E9.2, RPL17P19, OR2L9P, RP11-432B6.1, AC004945.1, OR9A2, NDUFB11P1, NPM1P41, RPS20P5, RP4-730K3.3, GXYLT1P3, CTC-303L1.1, SCTR, HSPD1P14, CTD-2146O16.1, RP11-108M11.3, HMGN2P30, RP11-203L2.3, EIF4EP3, AC073109.2,
NEUROG2, SNX18P9, DDX10P1, RP11-744O11.2, RP11-474L23.3, NDUFB4P2, RP11-3B12.4, BOLA2P3, RP11-174F8.1, RP11-342L8.2, PGAM1P9, RGS22, RP11-852E15.1, PRDM13, MED28P8, RFPL4AP5, TRHR, LRRTM3, SLC2A3P2, RP11-144C15.2, SMLR1, RP11-112L18.1, OR2X1P, NPY1R, RP11-420H19.2,
RP11-428L21.2, HES5, RP11-159H10.4, RP11-40C6.2, ADGRL3, RPL7P17, GS1-165B14.2, TH, PCDHB3, AC098826.4, MAEL, VENTXP7, ZNF704, TTC23L, FAHD2P1, RPL21P32, PCDHB19P, RP5-837I24.1, RP3-344J20.1, CTNNA3, RP11-10A7.1, AC007000.10, SGO1P1, RP11-20I6.1, RP11-578O24.2,
ATP6V1G1P4, FGF8, AC092642.1, AC074367.1, GRM8, FBXW7, OR9R1P, ASCL1, SNRPGP18, ILF2P1, CYCSP22, RP11-299A16.1, PCDHGB9P, RP11-65E10.1, UBE2L2, RP11-146D12.6, RP11-327I22.3, HMX1, RP3-453I5.2, NAT8, COX7CP1, PIGFP2, TAS2R43, RP11-311B14.1, THAP12P2,
ANKRD20A2P, BTF3P12, EEPD1, RP11-174C7.3, RPL18P10, RP11-665C14.1, NDUFB4P6, PCDHB12, PHB1P7, SLC2A3P4, FRYL, CCDC89, FAM184B, FAT3, RP11-486G15.1, RP11-12A20.4, RP11-320L11.2, COL6A6, RP11-457D20.2, RP11-57B24.2, ARL2BPP5, AC006994.1, CTD-2517O10.5, AC130709.1, RPL23AP34,
RPS4XP16, CCNB2P1, SLCO5A1, ANKRD20A1, TET1, RP11-119F7.3, RP11-142C4.4, H4C6, RP11-351I21.7, FNTAP2, RP13-93L13.1, AP000889.1, BTNL2, FOXP2, OTUD4P1, BAZ2B, RORB, HMGN2P38, RP11-606P2.1, CTC-563A5.4, RP11-775L16.1, TMEM256P2, ZNF292, RP11-553D4.2, RP11-846F4.10,
ZNF300P1, RP3-509I19.6, RPL23AP16, ACTG1P18, RP11-46A10.6, AC067940.1, CBX5P1, RP11-360O19.5, OR7E89P, DENND11, GDI2P2, RP11-427P5.2, ACMSD, TTPA, L1TD1, PHB1P6, PCDHGB8P, RP11-482L11.1, PVRIG, CYP2C61P, HLA-Z, RP11-15B24.3, HGFAC, RP1-209B5.2, NTAN1P2,
FREM3, SPATA4, AP000857.2, RSU1P3, CSRNP3, P2RY12, RP11-673D15.7, HBG2, EPHB2, RP11-357G3.1, LGR4, RP11-116O11.2, RP11-974F13.1, RP11-5K16.3, ZNF454, NRARP, KCNRG, OR9K2, RP11-445J14.1, CTC-470C15.1, TNPO1P1, RP11-307F22.2, RIMBP3B, SLC10A4, RPL31P20,
HCG27, MSH4, RP11-20P5.2, AC007312.3, FAM90A15, AC130360.8, ANKRD36C, CBX3P6, TAF9BP1, ADH1A, LY6H, RP11-553K23.2, ZNF385D, NBEA, RP5-1077B9.5, AC008280.1, TPTE2P5, TSPYL6, OR8K2P, CNTLN, ART3, RP11-488L18.3, PRMT5P1, RP4-635A23.3, ZEB2
